Organism: Gallus gallus
Source: Gene Ontology annotations
Aspect: cellular component
Evidence codes: IBA biological aspect of ancestor; IDA direct assay; IEA electronic annotation

Genes annotated directly (4):
- ANK3 (ankyrin 3): is active in, IEA
- CRY1 (cryptochrome circadian regulator 1): located in, IDA (part of retinal cone cell) PMID:21647441; IEA
- GUCA1A (guanylate cyclase activator 1A): is active in, IEA
- PDE6H (phosphodiesterase 6H): is active in, IBA

Genes annotated directly: located in, IEA (7):
A0A8V1AK15, CDHR1, CNGA1, CRY2, GUCA1C, PROM1, RHO

GO term: photoreceptor outer segment membrane
The membrane surrounding the outer segment of a vertebrate photoreceptor.
Identifier: GO:0042622
Parent terms: is a ciliary membrane; part of photoreceptor outer segment
